# PCBP1 (poly(rC) binding protein 1) (part 2 of 2)

Organism: Homo sapiens
Source: TFLink, small- and large-scale evidence

Targets, continued:
CENPF LRP5 P2RX4 FOXK2 PRRT1 NOAZFP CRIP2 PROX1 HSP90AA1 DLG3 TRAPPC12 SVBP ZZZ3 MOB3A CACNB3 ZZEF1 MRPS35 RNF207 PREPL PMPCA NDUFB1 RCC1 HM13 SYNGR2 CD79B
SQSTM1 KIF9 LIMK1 SH3BGR SETD1B RPS10 HDHD3 F12 EFL1 MYPOP GIT1 MRPS14 VSTM2L BOD1 INTS10 ITPKC C10orf67 GULP1 RBM11 BBS1 ESR2 TSFM KLHL27 IQUB USP49
DIXDC1 POLG NTAQ1 TP53BP2 ANO9 PPM1N USP9X WDTC1 APTX SAMM50 GFM2 GDNF FLOT1 RRN3 WNT2 FAS RSPH14 PRKCD HERC1 MLF2 AGA PAFAH1B1 TPCN2 ITSN2 EXOC2
RIN2 TMED3 NPM1 RARS2 AQP3 PLEKHA3 PLEKHO1 CCDC14 KLF5 CEP164 AHCYL1 TRAP1 PHLDB2 PAPOLA TRIO RABGAP1 VEGFA SLBP NPAS2 MRPS5 SS18L1 CDK4 SSC4D GABPA PSMD2
SFT2D1 HORMAD1 RIMKLB CASKIN2 UBE2Q2 STIL ETFB ISG20 SYNGR3 DOK4 ADAT1 POLR3C C16orf86 RPGR SERTAD4 H2AC21 AXL TRMT5 HECTD2 IFT122 PCDH1 ETV2 TMLHE USP24 SPATA20
IKZF2 SLC22A15 SEL1L2 ESRP2 PRR19 RER1 CCDC178 RHOG CTDNEP1 PEAK1 EAF1 FOXN3 C2orf69 FNTA RNF10 TRIM35 EN1 ULK4 ATP6V1G2-DDX39B RAB8B PTPRN LIN28A TRAF7 HIRA CITED2
NEK11 ELOVL7 RABL2B TRMT6 IFT70B TOB1 HSD11B1L SLC27A4 PLSCR2 NUCLEOLIN COX19 RMI2 NUDT1 RINL MATR3 TAOK1 SEZ6L2 ZNF397 GDF5 ATG5 KLF15 RASSF1 SACK1D ABL1 IQCN
EHMT2 DNAI1 ANK1 RIMOC1 ADH5 NLRP1 NLE1 MIMS2 GGH NRXN1 SYT17 THAP5 ZNF547 ANKMY2 RPS8 CNKSR1 PDZD7 ZEB2 SLC9A1 CLPP MED24 MRPL40 FBRSL1 VPS26C CUL9
PGAM2 PEX3 BAZ1B CD276 THRA HOXB9 SNX29 PIR ZNF346 TMEM63B CMBL TK2 MAFF METTL1 GNB1L EPHB2 NECTIN2 SLC36A1 JDP2 ZNF613 APBB2 DXO POMT2 ADD1 TMED5
MOB1B ACSL3 PCGF1 ANXA11 S100A16 NUTF2 PDGFA COBL ZBED8L LAMTOR3 PNMT ZNF514 BUB1 MAPK11 SCN4B S100PBP VSIG2 METTL4 TAF1B VPS35L PRDX2 PWWP3A MSH2 MPG ESRRA
DUSP28 ATP6V0C NOL4L ELP2 ARID3A TLE1 ZNF710 RAB15 SCOC UBAP1 BCL10 SPAG7 CCDC57 KRT15 GALE HINT3 SHQ1 C8orf33 LCN8 TIPIN LPAR1 KAT14 CHPF2 ICAM5 DPYSL2
KLHDC7B NECAB2 TLX1 MDP1 CNR1 R3HCC1L PPM1F IBTK TSPAN10 BMAL1 MECR SMAD6 OSBP2 GUSB RAB3GAP2 MPPED2 IQCH PRPF40A SUGP2 TMSB15B SLC7A5 MED15 FBXW7 YARS1 SDHD
MRPL21 GCFC2 ZNF341 MTMR2 BNIP3L GRB2 DTD2 IFI27L2 ZNF8 CBFB DDX23 RTRAF PANK4 ST6GALNAC1 TLE3 SIRAL1 TOMM20 MISP CDK6 PLIN3 ELP5 FXYD5 PLSCR3 E2F5 CAMSAP2
HOXD8 DDX49 BCL2L2 BAP1 SAXO5 PLS1 MAGED2 ATG16L2 TRIM68 ZKSCAN1 STK40 KITLG ZNF585B ZNF70 SLC16A3 KMT2E DEDD PSMG4 C4orf46 CTBP1 MOSPD3 RNF6 UBA1 DBF4 NR1D2
RBM39 PLCG1 CAPN12 IMP4 SNAPIN SNRNP25 DHX37 ARRDC2 CPNE7 MARK2 PRKAR1B SOWAHA USP20 STK38 DPM3 NAB2 MEMO1 TRADD MORN5 GALK2 BICRAL PLCXD1 MTSS1 PPP1R14B UPK3BL1
ATP11A PNPLA7 KXD1 B3GLCT SLC25A40 DYRK3 GABBR1 DTWD1 NTAN1 CRTC2 ASTN2 TRIM65 GPR153 ENTREP2 SF3B3 SEPTIN1 ZNF696 PTPA MPHOSPH10 SEPTIN2 TNS2 PPM1L ZNF782 MRM1 MINDY1
PRR14 MRNIP PTPRS PANK2 LRR1 ZHX3 ILDR2 CIMAP1B GLIS2 IPO4 SHC2 SLC2A11 KCTD9 UCHL5 TARS2 PURA UQCC4 RALGDS TARS3 DUSP16 CORO7-PAM16 HLF SPG21 MRPL45 KIF7
RHBDD2 ANXA7 MBOAT1 SCYL2 PMVK PDRG1 ZSCAN29 H4C1 RIGI FPGS TEP1 TBL2 AURKAIP1 SIRPA LOC400499 USF3 CACNA1C ZNF396 TAF1A EFCAB5 ZNF581 TRDMT1 CIMIP2C SPPL2A SERGEF
PAQR4 VMA22 BAK1 RAD1 GPSM1 HTT ARL3 EEF1AKMT4 DNLZ PDZD8 VRK3 COL22A1 CCDC163 BCL2L12 HELZ GRINA PIK3R2 TMPO DENND2C TNRC6C MAP1LC3B RAB2B INA ANXA4 POLG2
WDR27 NAA60 TANK PRKD3 RCOR3 SYMPK CAPRIN2 ACOXL ADGRB1 TRMT61B USP21 CHFR POLR1B MAP7D2 RNF168 GATA1 F5 SMU1 PNPLA6 MRPL24 APOH DECR2 ACOX3 MAML2 MAN1A2
ITK XRN1 KATNB1 IMMT LYSMD4 PEX11B BBX PCSK2 STARD3 NDST1 ABHD3 GFRA4 CCDC9B RIN1 PDGFB EDA EEF2 SLF2 HSPA4L EIF1B SOS2 DEPDC5 GABBR2 UBXN1 BFAR
JARID2 PRR11 PPP1R7 EWSR1 RNF141 SSRP1 UBE2S SRPRA SLC25A3 LASP1 ATG4D PRPSAP1 PHYHIP MGA KLK6 SLC35A2 TBC1D31 DHX33 CENPS KCTD19 CCDC59 FKBP3 PSTK CCDC34 TXLNA
AFTPH RFESD FAM86C1P CAMK2N1 TFDP1 PRKCE PNPLA2 B4GALNT4 PRMT7 HNRNPDL WFIKKN1 PCGF3 KDF1 FZD9 GDI1 SEC31A SLC12A9 CHMP1B C20orf204 GALNT18 DNMT3B PRORP CD7 CNOT6 RPRD1B
NAA50 PTK2B GRHPR YTHDC1 GTPBP3 SLC7A10 C5orf52 ZNF546 RGS5 AAAS DLX6 TTC28 MPV17 RASGRP2 COPG1 GPR173 MLLT1 ZNF248 SLC25A36 SOD2 HERC6 FBXO41 MTFR1L FBXL20 TST
MTSS2 ENO1 NCOR2 ANKRD9 ATG101 SRRD ZNF74 PEX6 IFT25 DYRK2 FEM1B DEDD2 SEC22A PIK3C2B KCTD7 DSTYK NRL SSBP2 PLCG2 MAGEF1 FOXRED2 GPR21 ZNF205 CTDP1 AP1G1
PDCD2L SLC27A1 HOXB6 RAB7A SMIM13 ZNF483 IL34 RBSN SAPCD2 ZNF250 TUBA1B ZNF668 CCNP DOK1 DNAJC6 SEPHS1 ARHGEF10 SP6 ARHGEF18 POLR2F UTS2B GGA1 SIK3 ODF2 TMED7
PNCK KAT8 CUX1 ZDHHC12 PDXDC1 UTP6 KCNAB2 UPF3A IQSEC1 HDAC4 EPDR1 TERF2 ARK2N USP40 LPGAT1 NOVA1 NOP14 TM2D1 GRM6 KIRREL1 CMC2 KCNS1 NOTCH2 RPL18 RPA1
BCAR3 REXO4 MXD1 CLCN2 ZAR1L LPIN3 TRAPPC11 VAMP1 HYAL1 IGSF9 IBA57 HOGA1 TFAP4 SSR3 DMC1 TMEM8B WDR87 CAMLG CNNM2 SIRT3 SHCBP1 PPY TXNDC11 TM9SF1 TRA2B
POLE4 COX6A2 NFATC3 PLD1 MYO9B APOLD1 MYRIP DNAJC24 RGS9 KDM2B AHNAK TCOF1 ST3GAL3 KMT2D SEMA6D PLK5 OSCAR NBPF15 SCN3B ASAH1 CCNK BORCS5 HTR1B FADS3 CGB7
CNOT12 USE1 SMIM14 EIF3H TRAFD1 RPE GRPEL1 ZNF609 LYPD3 MED12 TRBJ2-6 PAPSS1 RAB40C CBLC UNC119 D2HGDH MFN2 VWA8 RPUSD4 NAPEPLD TMEM25 ALG8 TEDC1 ANKFY1 RAB23
MTFR2 HEXA TRBJ2-7 ETFDH VRK1 GLB1 SUCLG2 NOVA2 FLCN RPL8 TIGD5 ALG1 ACAD8 LIMS2 CA7 STMN3 ZC3HC1 ROM1 HECTD4 GEMIN4 DLC1 IQANK1 SFTA3 MEIS2 CEP350
DALRD3 VAPB HNRNPH1 RETREG3 GALR2 HBP1 HSPA8 PRSS50 FAM162A CFAP144 CYB5D1 ZNF48 ATP1B1 TSR1 RNF32 CPAP CALML4 DPP3 ZBTB49 FAM76B SNX33 PRSS33 H2BC21 SREBF1 CEP89
MMP25 TMSB4X GDPGP1 ARHGEF40 MKLN1 EIF2B3 AZI2 SMARCE1 OST4 NTRK3 CCDC17 SNX16 ULK1 TEX12 MAPKAP1 DNAJB1 CDADC1 CFAP410 AXIN2 OGFOD1 SHFL TEX22 DDX11 RBMX CRTC1
EIF2S3 DAB2 PCNT USP3 ZNF800 NOL10 SLC61A1 ADAT2 KDM3B RAB11FIP1 MAN2B1 ZNF207 NUDCD1 WNT10B ZNF26 ZMPSTE24 SYNJ1 RMDN2 KCNH6 SLC24A1 NCOA2 FXR1 FRA10AC1 DCAF15 SPNS2
VIPR1 CCNT2 ANPEP RSBN1L SEC23IP BCL2L11 VPS8 UQCRH C1orf74 CLSPN AIRIM INCENP SPHK1 MADD OPA1 SERPINF1 EML2 CNTNAP1 KIAA1191 NBN FAM168B TSN FIP1L1 ZFHX2 HCFC1R1
TIMM17B MCRS1 ZFAND4 HIBADH NDUFAF6 RSU1 MDH1 MICU2 LSP1 ZNF140 TWSG1 KCTD8 ISLR2 AMACR ZNF180 NOC4L PARP10 THYN1 DSCAML1 ADIRF DIAPH1 NR1H2 VPS53 ZSWIM4 FAM227B
HK2 CCT4 TMEM74B MYL12B ACOT7 WDR26 RPS28 KCTD20 DDR1 ITGA2B WDFY1 KIF20B H1-4 UNC13A GPN1 CIAO2B BMS1 NADSYN1 GPD2 HDHD5 MMACHC SEC13 LDLR WASHC3 TMEM255A
LAS1L GPR137 XIAP FAN1 MED26 RAD54L MT1E STAT3 IGHMBP2 SUPT4H1 RTN4 FAM204A ERCC6 YIPF6 RAPGEF5 C5AR1 ANAPC13 TRPV3 FOXB2 MEIS3 SRPK1 GNPAT MTX1 VSIR CCDC137
FIBP FIGN PSMF1 TEDC2 KAZALD1 ADCK5 SHISA5 NOL8 FYCO1 MTG2 NUP85 RGS3 PCBP4 WBP4 SLIRP-OT1 SLC43A3 ARL15 CAMTA2 CHST11 WT1 PTGES3L FAM117A MYD88 RPL13A SURF4
TBC1D22B DCUN1D4 TIPE3 EPHA2 ADARB1 LUC7L3 ARSK ZNF274 EMC1 ZNF518A PFKP FAM187A CDH3 KDM5A LPIN2 MEAK7 DENND2A SF3A1 UQCC5 CKB FBN2 MIGA1 BRPF1 PALM ZNF256
JOSD1 ZNF25 IQCE HSPB2-C11orf52 PPIL3 COA1 RASGRP4 PPFIBP1 NSD1 SIRT2 GINS4 GPATCH4 SCRN2 EMILIN3 SPACA9 SUSD2 NSA2 PNRC2 BCS1L ANKEF1 RPTOR MCL1 EFCAB14 RPS25 MAT2B
DTX3 TUBGCP6 RELN CELSR1 IPO11 MOB4 PTPN11 MFAP3 RPS21 IFT20 C11orf24 SFXN3 GPKOW PGBD3 LRRC57 DNAJC7 DERA POLR2J3 NAP1L1 E2F3 MAPK1 TMEM101 ATN1 MTA3 NPHS1
MDH2 PPM1H PPP1R11 POLR1D CHCHD1 PHF2 SEC11C SNX32 HOXC6 FAM133B KANTR TIMM23 CEP295 SEMA3F AQP5 HMBOX1 NRP1 VAV1 GNAI3 WBP2 OAS3 ZNF615 COG4 PHKG2 MAOA
ADIPOR2 BAZ2B DUS1L ANKRD18B REEP5 ST6GAL2 NTN1 DUSP3 CCDC191 ELP3 DDB2 RHOF TRAPPC1 HECTD1 TSC22D1 PINK1 TGOLN2 DDX42 PPP1R3F MCPH1 ZBTB7A MRPS6 ZNF391 ESD SLC34A3
CRKL ENAH NREP DEPDC4 HSD3B7 PSMC5 STARD9 THAP4 TMEM219 CHN2 DLST SORT1 SIGLEC15 PBX2 ARL4A NOTCH4 CAPN15 FBLN1 RRAGA SSH2 ADAP1 TMEM161A HSPBAP1 VAMP3 LGI4
TPM3 TEFM SLC39A11 EVPL C1QTNF6 PSMG3 TBC1D4 GOLGA7B ASMTL LCORL RALBP1 SMIM20 FAABTP NT5DC3 TERF2IP EIF4E2 ZNF569 KLHDC3 BYSL GPSM3 PACC1 TMEM160 RPP21 SH3BGRL2 ABRAXAS1
LSM10 POLR2E TXNRD1 RFXANK SPOCD1 UTP11 CDK11B ATP6V0D1 SNX24 NFX1 DLGAP5 DNAJC21 NCAM2 ADSL COPS7A HMGCR VCL EMC7 MIS12 ABCC12 FDX2 TIMM22 SNX14 ZBTB7B TAF7
TAF12 TNIK IRX3 PSMC3IP SYNE3 ACO1 INSIG2 IMMP1L CNTN2 NEIL3 ADAM15 SSTR3 SYDE2 AOPEP SPATA6 GRIK4 LAT2 GATAD1 STX4 TP53I13 COX5A SLC25A23 NPW SHOX2 COL25A1
GREB1 FDXR LIAT1 TMEM250 CELSR3 ZNF519 CD320 MEA1 HARS1 CCDC117 EIF3I TGFA DCAF11 ZBTB24 PPP2CB FAM222B LTBP3 BICDL1 NR2E1 FAM53C SLAIN1 SLC35F1 ZNF561 RABEP2 ABHD6
FCHO1 MLXIPL DAXX TNFRSF14 RBCK1 DIS3 UBE3D RANBP1 PMPCB USP46 SH3BP1 CDT1 DENND4B MLYCD SP1 SLC1A2 GABPB1 HOOK2 RPL17-C18orf32 ZFPM1 THNSL1 GGN CACNA1D ACYP2 GRIA2
NME1 PELP1 PER3 H2AX AHCTF1 EMC8 COL16A1 SRGAP3 BPTF CDA ZNF768 PLCXD2 LFNG RABGAP1L TXNDC5 RAB5C SMTN PXYLP1 TCHP ARMCX5 RPS5 EIF4A1 TNNT1 GID8 MCOLN3
XBP1 AP5Z1 KRCC1 TBC1D10C NR6A1 PRKCA PACS2 ZNF692 NDUFB2 CHMP7 CENPH TBL3 SNAPC2 RPS2 ARHGAP5 MRPL28 TUBGCP3 SEL1L3 ZNF674 HSD11B2 NEK10 FEM1A SFSWAP CCBE1 LVRN
DYNC2H1 RNPEP PXT1 ESPNL UFSP1 PLEKHG3 KDM4D TNFRSF12A FAAP24 PRKRA CLIC1 DYNC2I2 EVI5 PRCP PIF1 RAD9B HMGN3 ZMYND15 RNF19A TRIM25 SIX3 FAM20B LZTS3 POU2AF3 SPESP1
PDIA3 TEF ARPC2 ZNF583 ZIC1 RAD21 CDC42BPB ABI2 NADK MIPEP KIAA2013 RAPGEF3 TNFSF14 ZNF16 MIF ZNF143 OCLN AGAP3 YWHAB ERCC1 DNAAF10 SGSM2 DMRT3 C8orf58 DCHS2
BRAP ACOX2 GTF2E2 C5orf24 IFFO2 NCOA6 THUMPD3 AK1 ADO ITFG2 NEURL4 ST7L CYCS BACH1 DRC7 METAP1D CFAP69 ZNF644 ATP8A1 KMT2C MOCS1 DNAJB5 FBXO7 FBXO17 ALG9
LMAN1 SIAH1 WDR74 NOC2L CYB561D2 PCTP HEATR1 LAG3 ADAMTS15 UBQLN1 RFTN2 PDE1B ZNF224 KCNK15 NUP42 HSF5 TMEM87B FBXL8 TMEM9B TRBJ2-3 SNX19 SLC25A1 TIMM13 PTDSS2 TMEM68
PSD4 UNC13B IPO5 CERCAM PSIP1 PNMA1 IFT38 TRAPPC9 ZNF423 IP6K2 SERPINI1 OXNAD1 ATP8B3 FBXW8 LRATD1 CENPC HNRNPA1 TRMT2A CCDC134 EFCC1 DR1 MOGS CRIP3 PPAN ZC3H18
BLVRA H3C1 RAP2A SLC60A1 BROX ZKSCAN2 GAL3ST3 LGALS8 DHX8 FBXO38 CNPPD1 PLXNB2 POR CEP20 YWHAQ HNRNPUL2 PCNA INCA1 HNRNPAB LGMN KIF11 OVCA2 BACE1 TM4SF1 CYB561A3
DUSP6 COASY CRTAP UVSSA CHLSN IGF2 KCNC1 BBC3 MYO7B PLPBP ABHD18 RAB11FIP3 ERGIC3 MKKS OAF RNF40 CUL1 C19orf67 LEP RAMP1 GLIPR1L2 GTF2H4 TOMM22 CDK11A PABIR2
CXCL2 RGS19 TSGA10 CCDC112 ORMDL3 MANBA RANBP2 TRIM33 CCDC138 TRIM36 TMEM267 SH2B3 PDE6D TP53I3 MEGF6 ZNF76 EPS8 DYNLL1 ODAD1 L3MBTL4 CLK4 NDUFA7 FMNL3 SRSF4 ATP5PF
ARID4B DPAGT1 RPS17 SLC6A13 COPA SOCS4 CDC50A BRD3OS WIZ BAIAP2 FOSL1 TMA7 TTBK2 C21orf58 DTD1 RAI1 GLE1 STK24 ATP5F1B CDC42SE1 NDUFS2 SNX17 IL12A SRSF5 ZNF707
UCK2 SERPINB8 KCNH4 SLC5A2 TMUB1 TAF6L C5orf22 MAB21L4 STARD4 CYFIP1 TM7SF2 FASN ABHD12 SLC9B2 CNOT7 ZBTB16 ZNF329 COL18A1 GTF2A1 GPD1L SLC29A1 PDPR ACTR3C ESCO2 RHBDD3
SNED1 RAB11FIP4 NUP62 PPIE MLST8 APEH LIAS PSENEN ZBTB43 RAVER2 AAR2 HMGB3 ARHGEF1 EXO1 HLA-DMA MTX2 MANF CNOT3 GTF3C4 EFHC1 DOCK2 ARHGAP6 SCAMP4 ZNF667 MAPK8IP3
CHCHD3 HMBS ELAC1 MYH7 RNF11 MSRB2 MRPL33 UBE2Q1 ARHGEF19 TTC16 HSPB6 AIFM3 ISG15 PTPN2 COA5 TM2D3 PTK2 IL12RB1 CPVL CEP250 OSR2 GFOD1 NDUFAF8 SANBR SCAMP5
PTGR3 EMX2 MTMR9 NAA40 CERKL PLEKHA8 ZNF724 TDRD3 POFUT2 SYCE1 ITGB1 CCDC88A RBM19 APBA3 CHRNA4 ZNF335 CIT CDHR3 KCTD15 TSC2 ADAM32 DHODH HLA-A POLE3 TBXT
AP1S3 CYP20A1 TJAP1 COL14A1 DGAT1 TYK2 MINK1 SCN1B AP3D1 SMARCC2 SCAPER MAP4K4 WDR75 RELB ABCA1 CA10 ANKRD18A LHX6 MC1R STPG1 ZNF282 PISD SPRYD4 DDX6 LACC1
TRIR TMEM205 ATXN3 C7orf25 FARP1 CANT1 PROM2 BKGD USP15 LNPK PRKD2 C22orf39 CSMD3 RASSF3 LRRC46 RARG EARS2 SLCO2B1 DAZAP2 TRAPPC14 SYT2 EHD2 C14orf132 ERCC5 RBM15B
TMEM178A FANK1 UPP2 UPF1 TIMP2 MKNK1 BLOC1S5 CBARP CMIP LMCD1 SUZ12 EIF3F SLC1A5 PHF12 TMEM164 PHPT1 CDO1 PPID ZNF570 FABP3 ALKBH3 C17orf67 ACTB U2AF2 MAP2K2
PLEKHH2 TFEB PIGQ RPS16 KIF18B FDXACB1 ZSCAN31 STIM2 STRN4 B3GAT1 ZNF709 MRC2 PLEKHH1 NTRK1 REC8 LEPROT MORF4L1 SSBP3 NSRP1 ANO8 CAMKMT URM1 CYP2R1 VPS51 SYNJ2
CTDSP2 SCG3 RAB5B HMGN4 ELP4 TBPL1 BTRC TBCD INO80B-WBP1 MMP15 HIVEP2 NUMBL CCDC82 ALDOA VAMP4 SNX15 ZBTB26 PANK3 TPM2 NELFE ANAPC4 PDIA6 MTPAP C19orf44 IMPDH2
HTD2 SLC1A4 SMIM19 NDUFS7 EXOG WIPF2 BCKDK ZNF213 C19orf53 ERICH6 TULP1 HIRIP3 METTL25 SLC27A2 DLEU1 LEMD2 KBTBD8 KIF2A BRME1 SLC30A6 GCDH STAT5A SPTLC2 SPRED1 PRDM16
TRMO SLC29A3 ANKRD13D PYROXD2 RSAD1 ERI2 FBXO25 CCT2 CC2D1A IL12RB2 MYL6B CNOT4 VSIG10 PLCB4 SLC49A3 RNF44 PI4KB RRP8 NUBP2 RRAGB THBS3 LMTK2 TMED4 TTC23L ZKSCAN3
RBM3 RALY PIP4P2 ELF2 MLPH FAAP20 COPS7B EPOR DEAF1 XRRA1 SCARB1 KCNJ2 CIAPIN1 STRADA ATAD5 SENP1 PARL RC3H2 PTGES2 ERAL1 EMILIN2 FOXC1 PTPRF VGLL4 GGA3
SCAND1 EPO CALM2 QDPR SLC25A5 MYL9 NEMF METTL6 UBN1 VSTM2B RIPK1 SAP130 SNTB1 SH3BP4 MLXIP TVP23B PHKB UFL1 EFHB FOXA3 PDCD10 CNBD2 SCLY TBCCD1 H6PD
FASTKD3 RBMS1 TAF9B BRMS1 DNAJB6 ROBO3 AP5S1 SIRT1 BEND3 PLK2 RNF213 SUSD4 IRX4 WNT1 OPTN LENG8 DYRK4 ASPHD1 LAMTOR1 C1QTNF12 CSRNP1 FBXL17 TICAM2 PTGS1 HLTF
TSEN15 IMMP2L PRSS42P FBXL12 PTGES3 PCLAF PLCD3 CCDC97 NPNT TYMS TNFRSF13C GLYR1 MAN2A2 E2F4 NCOA5 JMJD1C ZBTB2 ANKRD30A FLVCR1 CFL1 COL21A1 RMND1 DGLUCY RAB3D TPMT
IHO1 CBX3 DNM2 CNTROB SH2D3C NCAM1 CDC45 CITED1 YBEY CREBL2 ATXN7L3B GNG4 TMEM183A ANKIB1 SPRING OBSCN-AS1 OPRL1 TDP2 STRBP KIAA0040 MKRN2 PPM1K RALGPS2 NT5DC2 SGPL1
FBXO46 ZNF81 MAGI2 ARPC4-TTLL3 OCIAD1 ARSI EIF4G1 FNDC5 IFT46 ZKSCAN5 GBP5 USP30 SUCO PPIB TRAF3 TRMT1 ABHD15 AP3S2 NUP107 GCAT PRMT5 SZT2 TMEM123 ARHGAP4 COG1
NDUFAF5 HGS CRBN ROBO2 PYROXD1 E2F8 ASCC2 MTMR4 ATP5PD RAB11FIP2 C19orf48P HIP1 ZNF316 ZNF146 GMIP MARCHF9 ZCCHC8 FTL CPTP ZNF333 ACSS2 PPP2R5C PPP2R1B ATP9B SERTAD2
DNAJB11 MROH1 SLC35E2A PAFAH1B3 PDXK RPH3AL SLC44A1 FGF10 ZNF844 SOX5 SUPT16H SLC6A9 CDKN2C FCHSD1 THRAP3 TMCC2 ATP5ME ZNF217 RUBCN TESK2 TRIP11 FGF2 CTSZ CCSAP IKZF4
PRKAR2B ZNF200 CPSF1 CERS6 FHAD1 ENTPD2 ACTL8 NACAD TRMU APOA1 ZNF212 NEDD8-MDP1 HDHD2 XYLT1 SENP3-EIF4A1 CFAP74 N4BP2L1 ARHGEF12 BCL6 GJC1 NUCB2 PEX12 CPOX SMC4 EEF1AKMT2
CBFA2T3 MICAL1 CRABP2 DYSF KCTD3 JADE1 NME2 MRM2 SF3A2 SMIM12 CLEC16A ATOX1 CPPED1 NPAT CBX4 MAML3 HILPDA ACTN4 SRSF2 ZNF292 CWC25 TAOK3 IFNGR2 PAK4 RNF19B
RBM14 SNX2 NDUFA10 RADX NVL TUBB NDUFB5 DERL2 MPLKIP ERFE ZNF699 AP3S1 ATF3 ALDH3B1 HOXC10 HTR5A CNIH2 CXXC5 USP35 AATF MRPL10 SLC16A8 SUPT5H MED10 DDOST
CCDC181 NOL4 PITPNB SLC20A2 FBXL9P ZNF469 SLC2A8 MARCHF6 TULP3 SCARF1 BEX3 MMAB GABRD NPTN ZHX1-C8orf76 TAMM41 ASAH2B IDS LRATD2 LNX2 ZNF721 CHP1 PRR36 SLC25A28 SLC35B3
KIAA1217 PCIF1 SLC35E3 PQBP1 TIMM21 GANAB CENPS-CORT PIP5KL1 MFF PACSIN3 CLN5 CCDC42 PPP1R3B ANKLE2 YPEL5 MPRIP TNRC6A DLX3 DPCD C12orf43 ESYT1 DYNLRB2 VLDLR ZNF496 HVCN1
YPEL1 TMEM132A ITGB1BP1 OAZ2 GPR162 VSNL1 MEF2C BBS10 RAB6A RAB31 MRPL15 TMEM87A SHANK2 HR STOML2 PIGB APLP1 RBM6 DNMT3A GRIN1 C1QL4 PRDX1 LY6G6D PROSER3 SP2
GGPS1 FOXA2 ANKRD17 ISYNA1 WDR36 ZNF263 GXYLT1 TIMP1 GOLGA1 FGFRL1 CSNK1E RNF41 CLK3 ATP13A3 JAZF1 TDRD7 AGO1 CDC42EP5 ATP1A1 LMNA PTCH1 OTUD6B LGALS4 TGIF2-RAB5IF GABARAPL2
PPP1R21 PTPRG SAMD14 AURKB SETD3 SPRY1 SHD NR2C2 FOXF2 ZCWPW2 XRN2 RADIL PGM2 BCAS3 CYBC1 COXFA4L3 MGAT5B IGDCC3 TAFA2 SOBP SDC2 DPP4 PLIN2 ZNF324 NSDHL
CERS4 VAMP5 UBE2G2 ETHE1 COMMD2 SART3 C3 TNFSF12 GRWD1 CDC40 ZBTB14 COPB1 NEUROD1 KCNIP2 ADNP PET100 NQO1 USP42 PSRC1 BRAF ZDBF2 MON2 FERRY3 QPRT UTP14A
LANCL2 SSR2 PIKFYVE PRRX2 SACK1E MRTO4 CRLF3 SEMA7A EXOC3L2 SLX9 PCF11 KANSL1 CFAP54 ZMYND10 PIM1 TTK SLC35B4 RAP1GAP ACSL6 TMOD3 NTHL1 CIMIP5 EED STK4 PDCD6
IFT74 GTF3C3 DOLPP1 OXSM SART1 CALML6 PGD SKIDA1 PRPF19 SCAF1 REL NR3C1 NOCT RNF223 C1QTNF5 PLK1 SLC25A32 MRPL19 MRPL17 WHAMM ZC4H2 LYPLA2 LAMTOR2 SH3PXD2B NAXD
DNASE1L2 SNX6 MMUT CHERP AURKC RNF125 RPL37A ATRIP LYPD2 CFAP77 ANP32A PPM1E KIF3C ARL6IP1 KAT2B HEMK1 BRIX1 DUT CWF19L2 SUGCT KCTD2 RBM28 PROZ DDX19A FMN1
AK9 PCYT1A TOR4A ACACA BRD8 SMPD4 RPL7A AQP6 C7orf57 PGLYRP2 IRF2BPL MED7 DMTF1 PWWP2A EME2 ZFP64 AP1G2 SAMD11 RBM34 ACBD7 AKAP13 NATD1 GLS2 ZNF862 BATF3
DLAT FSIP2 CSAD IKZF5 CDHR5 TSSK6 TRABD2B GNG8 RPS7 IL4I1 SLC35A3 FBL ZNF512B NELFA NDUFAB1 ACP2 HSBP1 METTL22 DIMT1 MARCHF8 ELK1 SGTB CACTIN USP34 PAFAH2
PCK2 SFXN4 PDE4C CRB3 GTF2I CSNK1D RNF182 TUBD1 RHOT1 SOAT1 MASP2 KPNB1 SLC29A2 AGRN RMDN3 CPEB4 MTCH1 PPIL2 PLD6 GMFG TRMT10B POLR2J EVA1B ATG10 FBXO27
DYRK1B EIF4A2 ARF1 ARHGAP33 NCBP2AS2 C18orf21 CUEDC2 KIRREL3 ACBD4 NANS DTX4 DDX5 ZNF260 DLX2 RNF113A GPCPD1 SPIN2B SYS1-DBNDD2 ATAD2 COMMD10 AKR1A1 ANKRD54 TAF8 ZNF148 DNM1L
HOXC9 PINX1 MAD1L1 NFXL1 IFITM2 PRDM4 ARHGAP17 PLPP6 SALL1 ANKRD13B TC2N UBE2F MATN4 PTP4A1 SIN3A LTBR TGFBR3 STAT6 CAPN10 ARL4D PPP1R3E KCTD5 CD248 ZFP69B MTERF3
BLOC1S5-TXNDC5 PET117 VWA5B2 PRRT2 TSSC4 TMEM52 PRKD1 MRPS18C KAT6A TRAPPC4 ARPC3 CAMK2N2 RPN2 CDC37L1 BECN1 POLK EHMT1 SLC39A13 MRPS24 SOX11 GPRC5C CCDC12 NANOS1 DCLK2 DNAJB14
PIBF1 PRKCQ BMP1 ATG16L1 FOXO3 ETV4 ZNF565 ZNF770 TRBJ2-4 BDNF CHTF8 TMEM50A HIBCH AARSD1 ILK GNAS TMEM119 CCDC78 TAF3 PPIL4 DNM1 TBXA2R IFT56 FYRD1 ZIC5
PIPOX VPS54 DDX3X RRP15 TOX3 CIAO2A KLHL24 CPSF4 FANCC ZNF695 CDKL5 PPP1R13L VCP CALR ZNF703 DNAAF11 ATF1 TMEM147 EIF5 CTNNBL1 ZNF655 TUFM POPDC3 MNMIP1 LSS
PLEKHG6 TRIM46 UGGT2 RASGRP1 ZNF254 SAMD13 TUBB2A CYB5A CERS2 USP38 SNRPC CRYBG2 ASTE1 BHLHA15 EIF4ENIF1 RPRD1A GRB7 INTS3 GPT2 SLC68A1 PDE2A PYCR2 DOP1A SMYD5 PSMD6
TMSB10 GLIS3 RPLP2 PHYHIPL EPC2 ZNF878 JMJD4 UBE4A SIPA1L1 STK11IP KRABD2 FN1 STRADB SLC25A22 CRIM1 CYP27A1 ATP13A2 RNF212 SPCS1 PKP3 SKAP2 UBL7 TMEM14C GPR158 PSMA1
ZNF580 IFT80 FKBP14 CWF19L1 PKNOX2 PRXL2A MYBPHL HAGH SDSL G6PD NEK4 MAEL TLE5 TMEM106A NUF2 KLC1 YY1AP1 CEACAM7 PACRG SPAG1 AP4B1 DENR HSPE1-MOB4 TRIP10 SUMO2
RCSD1 XAB2 CNEP1R1 PSMB3 SOX6 RAP1GDS1 PHACTR4 CPLX2 HEXIM1 METTL2A MCAT TMEM127 ARHGAP21 GALNT10 CYGB SHOC2 SWI5 CXCL16 PHF13 LIMD2 WDR53 SLC22A7 SLC38A12 PIK3C2A VMA12
ZNF233 APBA2 HMGXB3 HNRNPUL2-BSCL2 MRPS2 MTHFD2L LHFPL5 HPS3 ZNF234 CCDC83 YOD1 AKIRIN2 CENPE YKT6 RPL11 MARK4 NOP53 BRD2 KAT5 BTF3L4 NUDT14 OTUD7B STOX1 RPL21 SLC36A4
INS-IGF2 SAXO6 MACIR CMTM4 DCP1A MATN3 HS6ST1 ZSCAN5A NALF1 FGFR1 RHOC TMC7 TAL1 FUBP3 ZCWPW1 HNRNPR CTCF PEX19 UBTF DYNLT2 IER5 UBE2V1 CALM1 OTUD4 OSM
NOL9 RNF2 ALG10 DNAJC18 IARS1 TYW1 ALOX15 P3H3 UEVLD PARD3 TRPM3 BICRA TMEM53 MED4 C11orf68 SNAP47 ADAP2 FYN STXBP3 ZNF362 KCNJ4 WNT9B MAMSTR EXD1 MIGA2
PAIP2 CREBBP FLVCR2 PHRF1 REEP2 CCNG1 TREX1 MTHFSD PIGO AIPL1 MANEAL PYCR3 RAB1A SRR DSTN CACNA1H KRT8 FAM174C TP53RK DDX46 GATAD2A CCNL2 AHR SLC6A19 ZNF473
U2SURP VPS72 GP1BB PRPF40B ARHGAP11B PYURF ZNF134 ZNF324B ODC1 TNPO2 DSCC1 PPP1R26 DAGLA LRRC47 HMGB1 RASAL2 DNAJC28 CCDC71 SRI ASB8 NPHP3 TMBIM4 FAM8A1 DDX54 MPP2
CKAP5 SATB1 IER2 RITA1 MTRF1L DNAAF19 ZNF490 RESF1 ALG3 API5 LCN12 HGFAC PRR35 ZNF384 STAT1 HSP90B1 SAR1A CCDC91 SPIN4 PPEF1 SLC20A1 CALCOCO1 ZNF813 SLC22A4 CENATAC
UTP23 PGS1 GCH1 NCBP3 CDC37 ARF5 ATG4B PPIG MZT2B HMGA2 LHX5 FBXL5 WDCP GJB1 TBX2 FBXO24 CXorf58 BCL11A MIDEAS ARHGEF17 SERPINB1 LDHA MICB DBP GSE1
MTRR H3-3A ZNF594 MERTK ADD2 CSPP1 OXLD1 PPP2R5B H1-10 JAGN1 NSMCE4A CLMN MCOLN1 C19orf12 NUBPL DVL2 MCFD2 ZNF227 ARF3 SEZ6 LAMP1 ZNF711 SLC25A51 PPP1R12C PRKCZ
SLC25A6 ACBD6 GSTO1 TTPAL CAPZA1 NLGN3 MLX HEY1 PABPN1L JPT2 DARS1 MME SLC1A6 EXOC3 SIRT7 MRPL32 IP6K3 ZNF219 EOLA1 RNF185 THNSL2 ADRM1 RBKS EPG5 HNRNPK
COX10 ARMC10 THEM6 ANKRD31 KLHL9 CCDC154 RORC BCL2L1 SIGIRR ITPRIPL2 SPATC1L PDE8A GPX3 STMP1 CRY2 GPR160 LRRC41 UBL5 CHPF RAD50 SBNO1 CYRIB SEC62 JPT1 MRPL42
RALGPS1 GALNT4 GAS2 NTRK2 ENKD1 ZNF706 HAPSTR1 HYCC1 UBP1 TLCD3B GRK2 FIGNL1 TGM2 ITGB5 PDGFC PNRC1 R3HCC1 PHF3 LRBA DBNDD1 DST RAP1GAP2 ZSWIM8 RTBDN CDH24
ZC3H15 CCDC68 TTC7A CLBA1 COPS5 PDE7A TRIM62 TLE2 SPDL1 NNT WDR62 GLMN RAB8A SMCHD1 HNRNPL SAE1 PRDM11 PGAP6 HCRTR1 ATG9A SCAF8 DENND1B NDE1 GLT8D2 ABCA7
RMND5A RPS19BP1 IRF2BP2 ATR RBM45 RAC3 ARL8B INHA IVD CUL3 NR5A2 PARN WWC3 JADE2 HAUS4 TNPO1 DMAC2 ACAA1 PRDM12 GHITM WDR37 RRP36 PTCD1 ATPSCKMT ZNF497
DHX34 MCM4 AIF1L ZNF614 WTAP ASAP3 HUS1 ARHGAP27 TMEM176A HPDL KRIT1 PTGR2 PHF19 L3MBTL3 WNT3 CABP1 NOL7 CASP6 MAX THAP11 CRYAB AP3B1 BLOC1S1 GRIN2A CTDSP1
KIF13A SPAG4 ARHGAP1 NIPAL1 MRPL18 KIF22 ADAMTSL2 EFR3B ALG10B PIGH MT1X ANTXR1 ETS2 CCDC159 MIOS SLC9B1 MANBAL CCDC90B CIAO1 SF3A3 TIFA AVPI1 TIMCC COMMD1 MFRP
LRRC40 DHTKD1 CCDC102B SCFD1 ACTG1 ATG14 HAUS5 RNASEH1 UBE2L5 ANKS6 HPCA AP1M2 SNRPE ARFIP1 JRK NUP37 PLCH1 ATXN2L VAMP7 SGMS1 PNKP IL10RB DNAL1 ZFTRAF1 SAAL1
TPST1 ANAPC5 DRAP1 DCLRE1C HSDL1 NOTUM ZNF28 SGSH PTCH2 COPS6 TRIM41 CFAP53 VDAC1 CFAP251 ACD MAP3K3 TRAF2 GON7 WDR43 FBXO45 KLHL22 TMBIM6 GEMIN8 CACFD1 RGS14
RPS23 RNF220 VTA1 SNPH CLK2 RUNX2 RAB11B ACAP2 ART5 TMEM242 WNT5B ERLEC1 SGO1 PXK LY6G5C GGNBP2 PIAS3 GOSR2 LRRC8D POLR3D PDF CDKL1 PTCD3 CADM4 IDH3G
BBS4 GTF2H1 ARHGDIG RBM24 ITPR2 AGPAT3 ZNF383 EZH2 GRIN2B ACTN3 ZBTB10 SFMBT2 CNPY2 PRELID2 AGL PRICKLE1 EFCAB7 CAND2 DDX31 ISCA1 TSPO SMG6 SLC25A4 SMO UBE2D3
MANSC1 PHF7 BCR CARD11 NR1H3 CDS1 COMTD1 MRPL4 NSL1 LPIN1 GNA11 POLN KNOP1 CEP44 NXT1 ETFA ARHGEF16 EAPP EFNA2 HPSE HOXB5 FLOT2 UXT SLC39A1 MED20
KPTN ZNF567 SERPINB9 ALDH9A1 SAMD4B COMMD5 FICD DYNLT1 ANKRD33B ELMOD2 ZDHHC13 SEPTIN9 DPY30 ZNF461 TACC3 ACBD3 TMTC4 YWHAZ CCND3 FBXL19 ATE1 GOLGA5 PRMT3 AQP11 SMOX
LZTFL1 CDCA2 SHARPIN ASF1B DCTN1 RBM27 PARP16 ARID2 FCGRT OTULINL SAC3D1 UBB CCDC150 PSMD11 PHLPP1 SHH NDUFA3 RTF2 CCDC3 TMEM247 CUL2 ITFG1 HMGCL DCTPP1 CDC42BPG
RXYLT1 OSGIN1 MTA1 NEMP1 GUCY1A2 ACP1 SMARCAD1 ANP32E RNASEK SMAGP STC2 PRRC2B STYX SAR1B ZNF641 TPD52L2 NDUFS8 MCTP1 SCAMP2 TMEM222 BRWD1 CDC42 FTCDNL1 S100A2 ZNF691
STAG1 TOM1L2 LIN28B PRAME PASD1 ABR MDM4 CAAP1 MCM8 ANAPC10 IFRD2 HSPA6 ZNF654 CBLN3 PDLIM5 ECI1 RFX7 FBH1 SNUPN GTF2A2 PRSS21 HS3ST1 NCDN ZNF540 FADS1
CFTR PABIR3 RARRES2 ATP5PO H2AZ1 IL23A CHCHD6 MEN1 SSR4 MISO1 SH2D5 P4HA1 GATA4 RRP7A SAMD10 FBXW2 SLC30A1 CFAP43 ZFYVE28 NPHP4 TMEM186 DCAF12 XYLB NSMCE1 ZBTB18
MRPL20 YBX2 WDR48 NPLOC4 ZNF529 CCDC106 SCAF11 SOD1 VAC14 SLC18B1 EFNA1 GFI1B MAPKAPK3 ZNF488 MRGPRF LIPT1 POLA1 SLC25A16 NSD3 CCDC148 TMC8 ARFGEF2 RNF208 MNX1 BAD
TMPRSS9 FERMT3 FOXP1 NDEL1 CLU GPR157 ESYT2 CLPB EEF2KMT BAP18 ACOT13 ZNF467 DDX50 PEX10 LCK CLPTM1L TFG CBLL1 ADPRS RBBP7 EXOSC6 ISOC2 SLC26A1 AFF1 STK35
NUFIP2 FAM234B ZNF562 SHMT2 MYO7A TYMP SUN1 COA3 FBXO15 FUCA2 YIPF7 STAU2 RAD9A PPP1R8 NFYC PLCH2 MYO19 PDLIM4 FAM219A SLC25A34 GMPR2 AGFG1 CSPG5 YAP1 MRPL38
MAPK8IP2 PMM2 SLAIN2 PLS3 IPO7 COMMD3 CHRD FBXO44 IGFBP5 NPPB SETD1A RAD17 ENDOV IK CHD4 YRDC APOBEC3B PHLDB3 RILP LRPPRC TSLIG2 NDOR1 VPS37C MTCL1 ZMYM4
MARCHF4 DGCR6L LMBRD1 ACAT1 FKBP8 SETD5 BHLHE23 UNC5C TRIM47 PGGT1B GABARAP ZNF185 CLIC5 FBRS TCF12 AHSA1 MSI2 HJURP PUS1 FRY PDLIM7 HMX3 PTGFRN MSI1 NDUFA2
ACADS HNRNPA2B1 NCAPG2 LIN7C RGP1 FBXO36 HIC1 BMI1 TPK1 GTF2B ST13 ATRAID AGMAT HIGD2B SNRPA1 SNX1 SURF2 PUS10 MPI GID4 ELP1 LONRF3 VPS29 POLR2D EDC3
C1GALT1C1 RPL6 ZC3H4 ST3GAL4 POP4 MPND VPS26B CHD6 CIAO3 LLGL2 STON1 FURIN USP7 FTSJ3 ZNF23 C15orf40 PHF10 TCTN3 UBR4 BUD13 TTC33 STXBP5L DTYMK KLK1 MFSD12
PCOLCE2 DEPDC1 NDUFV3 GNAZ ZCCHC24 SF3B4 TENT4B PTH1R TADA3 FOXP4 CRLF1 CSNK2A1 ELOVL1 MICU3 ETV6 RUFY2 GNAI2 MCF2L2 DPH5 NOSIP TRIM24 SEMA5B DDX19B TUBB3 NSD2
TMEM134 PAOX MTHFD1L SYDE1 CLPX BOD1L1 AKAP7 ING1 NBPF26 NRF1 TRIM8 DDX39A GPS1 LRRC61 INTS4 NME4 RIOX1 ERC2 RBM10 SNX30 CTSC ZNF280D RSRC1 MORC3 WDPCP
ZSCAN25 AMZ2 HAPLN1 SCML1 FGGY AEN PTPDC1 DHX40 SLC35B2 NFATC2IP WNT9A CDC73 UCKL1 LIN9 TOX4 TAB1 PPM1J VANGL2 CGGBP1 TRAIP STMN1 RSPH1 SYVN1 ABRAXAS2 ZDHHC14
IGSF3 ZNF268 RPS3A PPP6C NAAA MGAT4B VCAN GYG1 SSU72 BRWD3 SPSB3 SENP3 MYBL2 RPN1 NUP54 ACO2 SLC12A7 PASK RAPGEFL1 SPOPL WDR12 AK4 CYP51A1 KIAA1143 GET4
PRR3 KCTD10 ONECUT1 AP5M1 C12orf57 ATXN2 COX15 GMFB NFIC SNURF FAM117B RAB26 FAM13C PPP1R16A TNFAIP1 ESAM CNOT8 RGL2 GMEB1 DPP9 NOP58 CCND2 H2BC17 GPR17 ZNF2
FZR1 SELENON OSBPL11 PLOD3 AMN1 ERCC3 ADCY3 FLYWCH1 CDK17 HERC3 PRKAR1A NAT16 USP43 MLLT10 H2BC15 COX4I1 NOP9 TBC1D1 C22orf46P NTPCR ABITRAM EP400P1 TWF1 HSPE1 SEC24B
STAM2 KMT5A CYB5R4 PPP1R2 PIH1D2 ZIC2 SMAD3 LARS2 TMEM161B GPS2 MRPS31 LRRC37B ZNF611 LYRM7 SLC6A8 KDM1B TET1 KIAA0232 KBTBD7 MT2A ARHGAP22 TAB3 SYCP2 LTO1 PEF1
EIF3L COIL PLEKHJ1 PGBD4 PFDN4 MRPS33 OPLAH BCORL1 DUSP22 PSMD10 CPSF7 LRP8 ZHX1 GAN UNG PIGBOS1 PCDH7 NR4A1 DPH3 SAMD4A MPST ADCK1 CSGALNACT2 ZNF554 KLF6
SH3BP2 LRRC1 SP5 GCA JAG1 CNIH1 SLC25A31 CCDC47 DBNDD2 LATS1 SPHK2 GALT THBS4 AGAP2 GCLC ZNRF2 TDRKH NSMAF GADD45A NUP188 TMEM117 ARL6IP6 TSPOAP1 TRIB1 URB1
GART MAP1B MAP7D1 RCOR1 CENPQ KLHL25 MPC2 SYNGR1 BORCS8 PCCA TMEM234 KHSRP EEF1AKMT4-ECE2 EBF4
